MP_DILATED_SMALL_INTESTINE
Mus musculus, MSigDB 2026.2.Mm, Mammalian Phenotype Ontology

the luminal space of part or all of the small intestines is increased in volume or area

Exact source: MP:0014786

Members (12):
- Celsr3 (cadherin, EGF LAG seven-pass G-type receptor 3)
- Dennd5b (DENN domain containing 5B)
- Fermt1 (fermitin family member 1)
- Gdnf (glial cell line derived neurotrophic factor)
- Id2 (inhibitor of DNA binding 2)
- Kit (Kit proto-oncogene receptor tyrosine kinase)
- Ret (ret proto-oncogene)
- Slc29a3 (solute carrier family 29 (nucleoside transporters), member 3)
- Smtn (smoothelin)
- Tlx2 (T cell leukemia, homeobox 2)
- Tmem248 (transmembrane protein 248)
- Trp73 (transformation related protein 73)
